hindlimb long bone
Mus musculus, Alliance of Genome Resources curated wild-type expression

Identifier: EMAPA:35403
Parent terms: is a limb long bone; part of hindlimb; part of hindlimb skeleton
Child terms with annotated genes: fibula (302); tibia (448); femur (949); hindlimb phalanx (177); metatarsal bone (135)
Aspect: anatomical structure
Further genes annotated only to more specific terms: 1122

Genes expressed here (10):
- Pth1r (parathyroid hormone 1 receptor): (TS23, RNA in situ) PMID:8895385
- Cd200 (CD200 molecule): (TS28, immunohistochemistry) PMID:20200945
- Col10a1 (collagen, type X, alpha 1): (TS26, RNA in situ) PMID:32244499; (TS24, RNA in situ) PMID:8895385; 3 more
- Ank (progressive ankylosis): (TS28, RNA in situ) PMID:12056852
- Dlk2 (delta like non-canonical Notch ligand 2): (TS28, immunohistochemistry) PMID:29057471
- Pthlh (parathyroid hormone-like peptide): (TS27, knock-in reporter) PMID:16355280
- Spp1 (secreted phosphoprotein 1): (TS26, RNA in situ) PMID:32244499; (TS23, RNA in situ) PMID:32244499; 2 more
- Ccn1 (cellular communication network factor 1): (TS23, RNA in situ) PMID:1419914
- Col1a1 (collagen, type I, alpha 1): (TS23, RNA in situ) PMID:32244499; (TS24, RNA in situ) PMID:32244499
- Col2a1 (collagen, type II, alpha 1): (TS23, RNA in situ) PMID:8895385; (TS23, RNA in situ) PMID:32244499; 2 more
